# MSX2 (msh homeobox 2)

Organism: Homo sapiens
Source: ChEA3 tissue library, lymphatic
Content: genes co-expressed with the factor in samples of this tissue

Co-expressed genes (299):
SPTSSB, GRHL1, NEBL, THRB, RPL31P20, AMIGO2, C1QTNF3, GRHL3, VGLL1, CROT, UPK1B, CAB39L, CIMAP3, PPM1H, FXYD3, SOWAHB, TOX3, SPINT1, CDS1, IGFBP3, ELF5, PSCA, RPL7L1P2, SLC52A3, NECTIN4,
HOXA13, PCDH10, PTPN20CP, AC091492.2, MTND1P21, CCNYL2, ACE2, PTPRR, FZD5, CTD-2299E8.1, AXDND1, UPK3A, GPR15LG, RP11-100E13.3, POTEF, ADGRF4, TMEM229A, PLA2G2F, SLC39A2, FAHD2P1, CYCSP6, FERMT1, MAGEA5P, FAM8A4P, PRLR,
CYP4Z2P, TDRD1, LRATD1, RP1-206D15.5, FREM2, BNIP3P39, RP11-601H16.1, CTC-339O9.2, AL022344.2, NET1, CRH, KRT20, CHMP2B, AC008132.14, TBL1XR1, CAMK2G, TMBIM1, S100G, DHRS2, MATN2, TTC8, CTD-2269E23.3, NIPAL1, SACK1B, GUCA2A,
RP11-84C10.1, HAVCR1, RP11-56H7.2, TCEAL8, PRSS22, ARSDP1, ATG3P1, RP11-138C24.2, RP11-536C10.26, ISM2, RBBP8NL, SLC11A2, CYP2J2, RP11-30B1.1, AP000705.6, ATP7B, MAP7, EVPL, ASIC5, SPATA7, HYAL6P, PLS1, IL1R1, CST6, NOP56P2,
PSORS1C2, CHIAP3, RP11-42L13.3, SOX14, AMOT, RP11-98E6.1, FAT1, LNX1, CEACAMP5, VSIG2, TBX3, TNNC1, SP6, ELF3, FOS, RP11-184J23.2, NFYAP1, ERBB3, RP3-377O6.2, ADAM10, CD46, GPRIN2, CHCHD3P2, SCNN1G, ACKR2,
CTC-559E9.13, CTAGE3P, MYCL, RP11-643A5.1, TRIM33, RP11-255H23.5, CMTM4, PPP1R3C, ZNF619P1, RPL5P16, RP11-959I15.1, PPARG, OR7E91P, ANGPT4, DLGAP1, RP11-557C9.1, HMGCS2, CLDN4, OLR1, PROM2, SCIN, LRATD2, PATJ, INPP4B, FAM3B,
MBNL3, PTPRM, MINDY2, SNAP91, VWA5A, PADI3, NIPA2P2, PTPN21, BNIP3P24, ACOX1, EPHA4, ACER2, RP11-191L9.5, EFHC2, CTD-2138O14.1, PCP4L1, RAB18, ZNF486, GPD1L, PTPN20, EXPH5, NDUFS5P1, TMED10, RP5-862P8.2, BMP3,
MSX2P1, DENND4C, HS6ST3, ARMC2, LRP11, CHRM3, RP11-108N13.1, ITGB6, RP11-42L13.2, C7orf33, GFPT1, DHRS7, TFRC, NF1P11, UPK2, PLEKHG6, ADAD1P2, NBPF22P, RP11-143H17.1, TUFT1, NPY4R2, PRR15L, AP1M2, TOMM34, SLC9A2,
RP11-22C11.1, FRS2, CFAP47, FAM13A, ELAPOR1, GABRE, EPCAM, TXNP6, SKP2, HCAR1, DPRX, RP4-591B8.3, RPL7P39, MAGEA8, GPAM, CRIP1, ZNF488, CDH1, DLX6, TPD52L1, AC024067.1, ABCA12, TMEM45B, SH2D4A, LPP,
ARL1, PLEKHA5, PKHD1, RARS2, HSD3B1, THBS2, DNMT3B, COL23A1, CTD-2542C24.14, CKMT2, ENPP1, YBX1P7, SUCLG2P4, HMGB1P24, TMC4, RP11-1217F2.22, LDOC1, SLC44A4, KB-1562D12.2, TSPAN2, LSP1P3, NANOGP4, R3HDM2P1, GAREM1, ARFGAP3,
NPPB, RARG, TRHDE, FSBP, NF1P4, VGLL3, ENPP4, DNAJC3, MAPK10, FRY, CD24, RNF146, SEPTIN8, SLC35B3, DUOXA1, CERS3, SMYD3, SPINK2, GRHL2, PM20D1, LMBRD1, BICDL2, TFAP2C, PLCB4, POF1B,
MPP7, AMMECR1LP1, DAB1, MLF1, PGCKA1, CC2D2A, TSNAX, MIX23P3, BICC1, FSCB, RP11-472F14.4, NHS, STXBP3, CALHM2, ANAPC13, KCNK5, SLC30A2, BTBD8, SOST, ZNF732, SALL4, OR7M1P, PRKAA1, MICU3
